Compound: nimesulide
Species: Homo sapiens
Database: DSigDB
Evidence: Therapeutic Target Database

Drug s (3):
PTGS2, TNFRSF10A, TNFRSF10B

Multitarget (2):
- TNFRSF10B (TNF receptor superfamily member 10b)
- TNFRSF10A (TNF receptor superfamily member 10a)

Agonist (2):
- TNFRSF10A (TNF receptor superfamily member 10a)
- TNFRSF10B (TNF receptor superfamily member 10b)

Inhibitor (2):
LTF, PTGS2
